Transcription factor: ZNF415 (zinc finger protein 415)
Species: Homo sapiens
Database: ChEA3 tissue library, all tissues
Content: genes co-expressed with the factor in samples of this tissue

Co-expressed genes (300):
ZNF484, RP11-1070A24.1, COX11P1, TRO, RP11-382D8.3, TMSB15B, GSTA4, KIF3A, RO60, CALM2, AASDHPPT, SRSF12, PCDHA10, ZNF286B, C5orf67, ZNF677, MORN4, RP3-401D24.1, SSBP2, MARCHF6, HESX1, ANKRD10, WDR17, SLC4A8, CBX5,
RUFY2, NREP, MORF4L1, CXADR, USP11, SMARCE1, MAGED2, SPATA12, TUBA1A, CRMP1, SKA1, BICD1, BEX4, ARL6IP1, JAKMIP2, GIN1, ZNF714, ZNF738, SERINC5, ZNF20, PAAF1, CAMK2D, SRP14, FNBP1L, GCNA,
FKBP3, PTBP2, C1orf167, RP11-1029F8.1, ZFP1, OLA1P3, WSB1, CERS5, DRAXIN, AMBN, ZNF226, SOX4, CNR1, PCDHA9, RGS7, MAP3K13, AL365202.1, FZD3, SANBR, ZNF480, RGPD1, PRPSAP2, SKP1, MLLT11, MAGI2,
TCF23, PCDH11Y, BBS9, SUGT1, AC012454.4, BTF3P6, IZUMO2, KLHL7, ZNF43, RTN1, UBE2V2, RFPL1, C6orf62, VCF2, CRYZL1, FXYD6, BEX2, TMEM213, BEX1, FAM221A, AC073551.1, OTUD6A, MAP1B, ATAT1, PKD1L2,
SBNO1, ZNF334, ZBTB8B, DNAJC18, RANBP17, RPAIN, ZNF233, TTC3, TULP4, TMTC3, ORC4, RSPRY1, BTF3L4, USHBP1, TBL1XR1, ZNF397, TMEM14A, ARID2, EGFEM1P, ZBED11, ZNF2, DEPDC4, IMMP1L, MAP2, TM2D3,
CD200, STARD3NL, N4BP2, CRYBB2P1, CCDC112, ZC2HC1A, DNAH10OS, ZNF534, MCC, RP5-994D16.11, GET1, ZNF430, SVBP, CDC23, ADAMTS3, XPR1, MSANTD3-TMEFF1, CRYGS, POU5F1P6, HCAR1, ZFYVE16, BEX3, CCNB3P1, RP11-350O14.18, DCTN3,
SRP9, PELI2, ETNK1, ELAVL4, ATCAY, RP11-307A17.2, ZNF382, ZNF626, CEP162, ZNF542P, C12orf76, CTC-471J1.10, SLC36A4, PAFAH1B3, TERF2IP, ZFAND6, CTD-2553L13.7, CYP27C1, ZNF674, MTF2, RP11-480I12.9, AP006285.1, AP006285.2, ZNF548, DYNLT1,
PIGP, CFAP97D1, ZNF713, ZNF208, CELF4, C18orf32, STMN1, CADM1, ZFP82, YWHAQP5, ZFP30, JKAMP, POLB, USP33, ZNF280D, FEZ1, CDKL5, OPCML, SCAPER, ANKRA2, RP11-195F19.5, TCF4, POLI, PGBD1, FMC1,
ZNF716, SMAP1, TRIM73, EPB41L4A, SNHG33, ATXN7L3B, ATP8B3, APOO, FAM153CP, ST8SIA1, THYN1, TLCD3B, MAPK10, ZNF347, TAS2R10, ANAPC13, LCTL, PPIL3, ZFP14, RIMKLBP1, TMEM68, SEPTIN7, ZNF285, SRGAP3, TTLL2,
CNTNAP2, CDH18, POLK, AP003068.18, ZNF100, IFT81, BEX5, FRRS1L, ZNF124, WNK3, GRK4, ZNF286A, CTC-559E9.6, ANKRD46, CSRNP3, FAM227A, ZNF93, CSRP2, ACYP1, CIBAR1, CTPS2, RP11-175P13.3, NEUROD6, AK3P3, UBE2Q2P2,
PDE6A, MARVELD2, TUBB2B, RUFY3, CASTOR1, SPAG16, CTC-281F24.3, INA, RP11-208G20.2, ODAPH, FAM161B, RTN3, CCDC150, RPGRIP1L, MCF2L2, ZNF462, NPFFR1, SPATA6L, FAM117B, DYNC2LI1, ASPA, PAK3, BMERB1, KRT222, CDK5R1,
AC156455.2, ICA1L, NPAT, RP4-635E18.9, ATP1A4, RAB3IP, UBE2E3, LRTOMT, ZNF681, GRM6, ZNF791, GABRA3, BCAS4, RP11-15J10.1, RUNX1T1, ACTG1P9, CPT1C, PLA2G2C, RP11-77H9.1, GNG4, TRAPPC2, ATP5MJ, RP11-490K7.4, LRP2BP, PFDN4
